glomerulopathy with fibronectin deposits 2
Homo sapiens, GenCC gene-disease validity submissions

Identifier: MONDO:0011165

Genes (1):
- FN1 (fibronectin 1): moderate (autosomal dominant, Ambry Genetics); moderate (autosomal dominant, ClinGen) PMID:18268355 PMID:27056061; strong (autosomal dominant, Labcorp Genetics (formerly Invitae)) PMID:18268355 PMID:25356970; strong (autosomal dominant, PanelApp Australia) PMID:29100092
